# increased chromatin binding

Organism: Schizosaccharomyces pombe
Source: PomBase single-locus phenotype annotations

A molecular function phenotype in which occurrence of chromatin binding by a gene product (usually a protein) in a mutant is increased. The affected gene product may be encoded by the mutated gene, or by a different gene, and may normally bind DNA, protein, or both in chromatin.

Genes whose perturbation gives this phenotype (5):
- cdk9 (P-TEFb-associated cyclin-dependent protein kinase Cdk9): cdk9-T120G (amino_acid_mutation, Not assayed or wild type, Chromatin immunoprecipitation experiment) PMID:29899453; cdk9deltaC (partial_amino_acid_deletion, Not assayed or wild type, Chromatin immunoprecipitation experiment) PMID:29899453; cdk9-T212A (amino_acid_mutation, Not assayed or wild type, Chromatin immunoprecipitation experiment) PMID:29899453
- dcr1 (dicer): dcr1delta (deletion, Chromatin immunoprecipitation experiment) PMID:25417108
- lem2 (LEM domain nuclear inner membrane protein Heh1/Lem2): lem2delta (deletion, Chromatin immunoprecipitation experiment) PMID:26744419
- ter1 (ncRNA): ter1-delta(25-1135)::ura4+-tk (partial_nucleotide_deletion, Null, Chromatin immunoprecipitation experiment) PMID:29422503
- dis2 (type 1 serine/threonine-protein phosphatase catalytic subunit Dis2): dis2-T316A (amino_acid_mutation, Not assayed or wild type, Western blot assay) PMID:29899453; dis2-T316D (amino_acid_mutation, Not assayed or wild type, Western blot assay) PMID:29899453

Further genes annotated to more specific terms (7):
cdc10, cds1, hrp1, pef1, php5, rad21, rad3

Identifier: FYPO:0002980
Parent terms: is a abnormal chromatin binding
Child terms with annotated genes: increased chromatin binding during cellular response to methyl methanesulfonate (1); increased chromatin binding during cellular response to ionizing radiation (1); increased chromatin binding during cellular response to hydroxyurea (2); increased chromatin binding at promoter element during glucose starvation (1); increased chromatin binding at cohesin associated regions (2); increased chromatin binding at centromere central core (1)
